# autoinducer AI-2 transmembrane transport

Organism: Canis lupus familiaris
Source: Gene Ontology annotations
Aspect: biological process
Evidence codes: IBA biological aspect of ancestor

The process in which (2R,4S)-2-methyltetrahydrofuran-2,3,3,4-tetrol (autoinducer AI-2) is transported across a membrane. AI-2 is produced by prokaryotes and is believed to play a role in quorum sensing.

Genes annotated directly (1):
- TMEM245 (transmembrane protein 245): involved in, IBA

Identifier: GO:1905887
Synonyms: (2R,4S)-2-methyltetrahydrofuran-2,3,3,4-tetrol transmembrane transport; AI-2 transmembrane transport; autoinducer 2 transmembrane transport
Parent terms: is a polyol transmembrane transport
